GO term: cell surface
Species: Xenopus laevis
Database: Gene Ontology annotations
Description: The external part of the cell wall and/or plasma membrane.
Identifier: GO:0009986
Synonyms: cell associated; cell bound
Parent terms: is a cellular anatomical structure
Child terms with annotated genes: external side of plasma membrane (1)
Aspect: cellular component
Evidence codes: IDA direct assay; IEA electronic annotation; ISO sequence orthology; ISS sequence or structural similarity

Genes annotated directly (7):
- dvl2.L (dishevelled segment polarity protein 2 L homeolog): located in, IDA PMID:18552847
- ldlr.L (low density lipoprotein receptor L homeolog): located in, ISS
- itga5.L (integrin subunit alpha 5 L homeolog): located in, ISS
- srpx2.L (sushi-repeat containing protein X-linked 2 L homeolog): located in, ISS; IEA
- adam10.S (ADAM metallopeptidase domain 10 S homeolog): located in, ISS
- fzd4.S (frizzled class receptor 4 S homeolog): located in, ISO PMID:11044615
- intu.S (inturned planar cell polarity protein S homeolog): located in, IDA PMID:16493421; IEA

Genes annotated directly: located in, IEA (47):
- sulf2.S (sulfatase 2 S homeolog)
- calr3.L (calreticulin 3 L homeolog)
- fzd3.L (frizzled class receptor 3 L homeolog)
- c2.L (complement C2 L homeolog)
- bace1.L (beta-site APP-cleaving enzyme 1 L homeolog)
- sulf2.L (sulfatase 2 L homeolog)
- sulf1.S (sulfatase 1 S homeolog)
- MGC130869.L (Putative ortholog of complement C1r subcomponent precursor (EC 3.4.21.41) (Complement component 1, r subcomponent), 1 of 1 L homeolog)
- hnrnpu.S (heterogeneous nuclear ribonucleoprotein U (scaffold attachment factor A) S homeolog)
- cd44.L (CD44 molecule (IN blood group) L homeolog)
- fzd6.S (frizzled class receptor 6 S homeolog)
- lpar3.S (lysophosphatidic acid receptor 3 S homeolog)
- tmx3.S (thioredoxin-related transmembrane protein 3 S homeolog)
- cd63.S (CD63 molecule S homeolog)
- tmx3.L (thioredoxin-related transmembrane protein 3 L homeolog)
- sulf1.L (sulfatase 1 L homeolog)
- hnrnpu.L (heterogeneous nuclear ribonucleoprotein U (scaffold attachment factor A) L homeolog)
- fzd3.S (frizzled class receptor 3 S homeolog)
- pcsk9.S (proprotein convertase subtilisin/kexin type 9 S homeolog)
- cdh2.L (cadherin 2 L homeolog)
- cfb.L (complement factor B L homeolog)
- lpar1.L (lysophosphatidic acid receptor 1 L homeolog)
- itga2.L (integrin subunit alpha 2 L homeolog)
- thbs1.S (thrombospondin 1 S homeolog)
- cd63.L (CD63 molecule L homeolog)
- bace1.S (beta-site APP-cleaving enzyme 1 S homeolog)
- fcn1.L (ficolin 1 L homeolog)
- pcsk9.L (proprotein convertase subtilisin/kexin type 9 L homeolog)
- calr.S (calreticulin homeolog S)
- lpar3.L (lysophosphatidic acid receptor 3 L homeolog)
- l1cam.S (L1 cell adhesion molecule S homeolog)
- pdia3.S (protein disulfide isomerase family A member 3 S homeolog)
- cfb.S (complement factor B S homeolog)
- pdia3.L (protein disulfide isomerase family A member 3 L homeolog)
- lpar2.S (lysophosphatidic acid receptor 2 S homeolog)
- calr.L (calreticulin homeolog L)
- lpar2.L (lysophosphatidic acid receptor 2 L homeolog)
- cd44.S (CD44 molecule (IN blood group) S homeolog)
- cdh2.S (cadherin 2 S homeolog)
- lpar1.S (lysophosphatidic acid receptor 1 S homeolog)
- fzd6.L (frizzled class receptor 6 L homeolog)
- tgfbr1.S (transforming growth factor beta receptor I S homeolog)
- app.S (amyloid beta precursor protein S homeolog)
- cd40lg.L (CD40 ligand (TNF superfamily, member 5, hyper-IgM syndrome) L homeolog)
- app.L (amyloid beta precursor protein L homeolog)
- fcn1.S (ficolin 1 S homeolog)
- scube2.S (signal peptide, CUB domain, EGF-like 2 S homeolog)

Further genes annotated to more specific terms (1):
cd40.S
